DMRT2
Homo sapiens, miEAA, miRTarBase mature

microRNAs (46):
hsa-miR-1253 hsa-miR-1289 hsa-miR-148b-3p hsa-miR-1587 hsa-miR-15a-5p hsa-miR-15b-5p hsa-miR-16-5p hsa-miR-181a-2-3p hsa-miR-195-5p hsa-miR-203a-5p hsa-miR-218-1-3p hsa-miR-2278 hsa-miR-3065-5p hsa-miR-323a-5p hsa-miR-3620-5p hsa-miR-378g hsa-miR-424-5p hsa-miR-4270 hsa-miR-4317 hsa-miR-4436b-5p hsa-miR-4441 hsa-miR-4492 hsa-miR-4498 hsa-miR-4505 hsa-miR-4656
hsa-miR-4675 hsa-miR-4731-5p hsa-miR-4741 hsa-miR-4755-3p hsa-miR-497-5p hsa-miR-5001-5p hsa-miR-5006-5p hsa-miR-505-3p hsa-miR-5787 hsa-miR-580-3p hsa-miR-646 hsa-miR-6501-3p hsa-miR-6509-3p hsa-miR-6754-5p hsa-miR-6770-5p hsa-miR-6829-5p hsa-miR-6838-5p hsa-miR-7113-5p hsa-miR-7159-5p hsa-miR-762 hsa-miR-876-3p
